Organism: Homo sapiens
Source: DisGeNET, all sources
Class: Finding

Score 0.3 or more (33):
BRCA2, ERCC4, FANCA, FANCC, FANCD2, FANCE, FANCB, FANCF, FANCG, GATA1, RAD51C, RPL5, RPL11, RPL26, RPL35A, RPS7, RPS10, RPS17, RPS19, RPS24, RPS26, RPS28, RPS29, SALL1, TBX5,
TBX3, FANCL, FANCI, SALL4, FANCM, PALB2, BRIP1, SLX4

Score 0.1 to 0.3 (1):
- RFWD3 (ring finger and WD repeat domain 3)

Disease: Abnormality of radial ray
UMLS: C4228778
